# Tal, Kidney

Organism: Homo sapiens
Source: singleCellBase
Tissue: Kidney

Markers, PMID 32107344 (1):
- UMOD (uromodulin)

Papers: Single cell transcriptomics identifies focal segmental glomerulosclerosis remission endothelial biomarker
